Organism: Rattus norvegicus
Source: UniBind robust binding sites (part 1 of 2)
Method: ChIP-seq peaks with a well-placed motif match, within 1000 bases of a transcription start site

Genes with a site, most supported first (4035):
Fbl, Chd2, Tmem41b, Usp47, Sh2b1, Sephs2, Ccnd1, Slc25a28, ENSRNOG00000013993, Tcf7, Pdlim4, Usp22, Supt4h1, Phospho1, ENSRNOG00000052598, Narf, ENSRNOG00000061999, Fam222a, Ier5, ENSRNOG00000060190, Fip1l1, Zfp503, Psme2, Rnf31, Tnfrsf19,
Zfp703, Prpf4b, Phyh, ENSRNOG00000017106, Nkd1, ENSRNOG00000041930, Agpat1, Pkn3, Lrrc8a, Fsip1, Zfp775, Creld1, C5h9orf43, ENSRNOG00000055277, Eif2b4, Snx17, ENSRNOG00000056615, Sipa1l1, Pros1, Coq10a, Mex3d, Scyl2, Taf2, Rnf139, Zfp707,
Lrrc14, Recql4, ENSRNOG00000056922, Yaf2, Kmt2d, Lima1, Nr4a1, Aaas, Cyb5r4, ENSRNOG00000060605, Amotl2, Cul9, Bcs1l, Zfp142, Hdlbp, Taf1, ENSRNOG00000049661, Blvrb, Fuz, Akap13, Rrm1, Pdzd9, Stx4, Wdr11, Uros,
Bccip, Cd81, Cnnm2, Pigq, Hmmr, Nudcd2, Prpsap2, Suz12, ENSRNOG00000021685, Prr11, Ska2, Nr1d1, Pcyt2, Ifnar1, Mospd3, Hip1, Gtf2i, Srrd, Clasp1, LOC120096423, Insig2, Ociad1, Glud1, Shld2, Letm2,
Tpmt, ENSRNOG00000062038, Stard4, Katnal2, Wwp2, Gabarapl2, Adat1, Nadk2, Shc1, Cks1b, Ddx20, Prpf38b, AABR07013057.1, Rnf5, Cuta, Smim29, Ajm1, Psmb7, Hnrnpa3, ENSRNOG00000058977, Fkbp7, Plekha3, Ambra1, Caprin1, Ncaph,
Mims2, Tpk1, ENSRNOG00000055841, Etv6, Nkain3, Pars2, ENSRNOG00000060917, Ttc7a, Nrbp1, Ptrhd1, Cenpo, Id2, Acp1, Sh3yl1, ENSRNOG00000061785, Dohh, ENSRNOG00000015999, Ywhaz, Oxr1, ENSRNOG00000043439, Fdx2, Ppp2r1b, ENSRNOG00000051813, Ercc5, ENSRNOG00000061528,
Nhej1, Slc16a14, Ddx3x, Otud5, Slc25a14, Lats1, T2, Tfpt, Prpf31, Isoc2a, Apoc4, Smg9, Proser3, ENSRNOG00000060188, Hspb6, Svip, Aen, Sec11a, Polr3e, Pstk, Bub3, Abraxas2, Cpt1a, Bad, Stip1,
Slc22a28, C1h11orf98, Snora57, Myrf, Sdhaf2, Cpsf7, Rnu6-65, Jak2, Exoc6, Tbc1d12, Pprc1, Sh3pxd2a, Habp2, Phf12, Taf11l1, Slc35b1, Atp5mc1, Rpl27, Rnd2, ENSRNOG00000059976, ENSRNOG00000061083, ENSRNOG00000054769, Etv4, Cd300e, Atp5pd,
Kctd2, ENSRNOG00000010029, Rptor, Chmp2b, Hlcs, LOC147994120, Tfrc, Chrd, Abcc5, Ess2, Smpd4, Pnpla6, Rac1, Eif3b, Sirt4, C12h12orf43, Ung, Pxmp2, Pole, Relch, Tmem37, Slc35f5, Elk4, Inava, Nr5a2,
ENSRNOG00000062178, ENSRNOG00000024849, Tor1aip2, LOC120096440, Dusp10, LOC145788559, Slc30a1, Ppp2r3b, Sec31a, Hnrnpd, ENSRNOG00000054395, Rell1, H2az2, Erlec1, Comtd1, Abhd6, Ajuba, Gulo, Rnaseh2b, Lpar6, Dct, Tgds, Polr3a, Slmap, Selenok,
Dcp1a, Hacl1, Btd, Gtpbp3, Rex1bd, Cdkn2aip, Casp3, Primpol, Ankrd37, Leprotl1, Pofut3, ENSRNOG00000015568, Lect2, Nedd9, ENSRNOG00000059845, ENSRNOG00000049198, Abt1, Mplkip, Kif5b, ENSRNOG00000056249, Crem, Hspa14, Cdnf, Mib1, Cdh2,
Ttr, Wdr33, ENSRNOG00000019799, Prrc1, ENSRNOG00000051724, Mbd2, Get3, Esrp2, Zc3h18, ENSRNOG00000061610, Hltf, Trim59, Rps3a, Jtb, Ilf2, Pip5k1a, Aph1a, Slc16a4, Atxn7l2, Dpyd, Mdc1, AABR07044383.1, ENSRNOG00000000639, Gcc2, Tysnd1,
ENSRNOG00000059255, U3l5, Cdc40, Wasf1, Crat, Ptpa, Naif1, Zbtb6, Timm10, Ddb2, Hsd17b12, Ccdc34, Meis2, Rad51, Ckap2l, Mkks, Slx4ip, Rin2, Xrn2, Srxn1, Tm9sf4, Znfx1, Snord12c, Slc9a8, ENSRNOG00000058726,
Fam185a, ENSRNOG00000043176, Pon2, AC123138.1, Dennd11, Tas2r108, Pdia4, Gsdme, Mindy4, Retsat, Elmod3, Pcbp1, Brpf1, Emg1, Phb2, Ptms, Zfp384, Borcs5, Mgst1, Slco1a4, Asph, Zbtb5, Alad, Fggy, Ipp,
Urod, LOC120103286, Necap2, Agmat, Slc35e2b, B3galt6, Sdf4, Noc2l, ENSRNOG00000055666, Ywhaq, Nampt, Agmo, Tmx1, Ppp2r5e, Ism2, ENSRNOG00000055490, Cnpy2, Mmp19, Ap3d1, ENSRNOG00000016399, Tmem259, ENSRNOG00000061260, Bsg, Pglyrp2, Polr3b,
Poc1b, Lgr5, ENSRNOG00000059728, Os9, Ncald, Has2, Derl1, Tbc1d31, Fam91a1, Zfp41, Mroh1, Pla2g6, Mrtfa, Hdac10, Adcy6, Tfcp2, Aasdhppt, Smarca4, Arih1, Hacd3, ENSRNOG00000060577, Lactb, Abhd5, LOC102552874, Oard1,
Nfya, Rpl7l1, Fam168b, Ctdsp1, Cnppd1, Retreg2, Chpf, Tmem198, Ugt1a1, Hjurp, ENSRNOG00000059544, Ppip5k2, Gin1, Ndufb11, Rbm10, Rgn, Yy2, Nup43, Ifngr1, ENSRNOG00000053505, ENSRNOG00000053913, ENSRNOG00000060376, Tbpl1, AABR07000989.1, ENSRNOG00000051377,
Dcph1, Snx9, Dynlt1, Tcp1, Mrpl18, LOC120093055, Smok2a, LOC148007193, Zbtb45, Rps5, Zfp772, Zfp787, Fiz1, Leng8, Ap2s1, Slc1a5, Dact3, Pnma8b, Pnma8a, Mypop, Fbxo46, Eml2, Polr1g, Apoe, Pafah1b3,
B9d2, Snrpa, Actmap, Coq8b, Hnrnpl, ENSRNOG00000056353, Cox6b1, Lsr, Ctu1, Lrrc4b, Emc10, Garin5a, Tbc1d17, Akt1s1, Ptov1, Cpt1c, Nosip, Rps11, ENSRNOG00000062298, Nav2, ENSRNOG00000061343, ENSRNOG00000049846, ENSRNOG00000045909, Mkrn3, Klhl25,
Arnt2, Ccdc90b, Lrrc32, Thap12, Rps3, Snord15a, Ppme1, C2cd3, Rab6a, Fam168a, Fchsd2, Atg16l2, Ric3, ENSRNOG00000014214, ENSRNOG00000054551, LOC134478799, Dennd2b, Zfp143, Eif4g2, Tead1, Plekha7, ENSRNOG00000051825, C1h11orf58, Nfatc2ip, Ino80e,
Hirip3, Prr14, Bcl7c, Mir762, Eef1akmt2, Adam12, Msx3, Bet1l, Ric8a, Taldo1, Nap1l4, Tpcn2, Pold4, Pc, ENSRNOG00000057099, Rbm14, Ccdc87, Ccs, Mrpl11, Sf3b2, Slc25a45, Atg2a, Mir192, Mir194-2, Men1,
Spindoc, Atl3, Taf6l, Lrrn4cl, Uqcc3, Eef1g, Incenp, ENSRNOG00000020693, Glyatl1, Zfp91, Pabir1, Rfx3, Pank1, Btaf1, Marchf5, Cyp2c22, Tm9sf3, Ndufb8, Sfxn3, Slk, ENSRNOG00000012801, Gsto1, Smc3, Eno4, Dennd10,
Naa60, Zfp263, E4f1, ENSRNOG00000054877, Mettl26, Rab40c, Nsg2, Ccng1, ENSRNOG00000031208, Hnrnph1, ENSRNOG00000046457, ENSRNOG00000057687, Aff4, ENSRNOG00000061210, Gm2a, Larp1, Top3a, Smcr8, Eif4a1, Nlgn2, Tmem256, Slc16a11, Slc16a13, Haspin, Mnt,
Mir22, Mir6326, Slc43a2, Vps53, Timm22, Bltp2, Ift20, Tnfaip1, ENSRNOG00000022657, Tmem97, Evi2a, Cct6b, Zfp830, Med13, Gdpd1, ENSRNOG00000059657, ENSRNOG00000060466, Mmd, ENSRNOG00000060404, ENSRNOG00000052962, Cwc25, Fbxl20, Med1, Med24, Top2a,
ENSRNOG00000055695, Nt5c3b, Dnajc7, Stat3, Coasy, Psmc3ip, Plekhh3, ENSRNOG00000057955, Dhx8, Mpp2, Hrob, Tmub2, Kif18b, Acbd4, Hexim2, Tanc2, Limd2, Smarcd2, Scn4a, ENSRNOG00000051542, Snora50c, Snord104, Snora80d, Btbd17, Fdxr,
Llgl2, Smim5, Recql5, Sap30bp, Trim47, Mettl23, Jmjd6, ENSRNOG00000003148, Cep131, Tepsin, ENSRNOG00000042653, Slc38a10, P4hb, ENSRNOG00000057080, Fn3krp, Hspa13, Itsn1, Cryzl1, Smim11, Cldnd1, Nit2, Zbtb11, Ift57, Tmprss7, Pla1a,
Lrrc58, Wdr5b, Zfp148, Ubxn7, Apod, Dnajb11, Tbccd1, Tra2b, Or2aj4, Gnb1l, Sdf2l1, N4bp2l2, Rfc3, Mcoln1, Elavl1, Hsph1, Uspl1, Cdk8, Wipi2, Gna12, Ttyh3, Psmg3, Asmtl, Akap17a, Zkscan1,
Zscan21, Mcm7, Ap4m1, Taf6, Cnpy4, Alkbh4, Lrwd1, LOC120096095, Nsun5, Tbl2, Dnajc30, Bud23, Rcc1l, ENSRNOG00000056307, Sbds, Chchd2l2, Ddx55, Rilpl1, Ccdc62, Clip1, ENSRNOG00000057941, Arpc3, Hectd4, Ssh1, Hps4,
Tmem177, Srgap2, Fam72a, Ppfia4, Kif21b, ENSRNOG00000048051, Aspm, B3galt2, Tpr, Hmcn1, Dhx9, Npl, Rgs8, Lhx4, ENSRNOG00000057851, Mrps14, Ccdc181, Adcy10, Tmco1, Hsd17b7, Tomm40l, Akt3, Zbtb18, Parp1, Eprs1,
Tgfb2, Nenf, ENSRNOG00000053159, Hhat, Ptpn13, ENSRNOG00000043926, Enoph1, Hnrnpdl, Bmp2k, Ccni, Ugt2b1, Noa1, Polr2b, Commd8, Shisa3, ENSRNOG00000002553, Ugdh, Klhl5, ENSRNOG00000054945, Sod3, Grpel1, Psapl1, Acox3, Add1, Rnf4,
Slbp, Gal3st1, LOC120096858, Igfbp1, Peli1, ENSRNOG00000051721, Cdkn3, Cnih1, Cgrrf1, Zfp219, ENSRNOG00000048808, AABR07017902.1, Oxa1l, Prmt5, Cmtm5, Ngdn, ENSRNOG00000038619, Ints6, Fbxo16, Ppp3cc, Fhip2b, Gpalpp1, ENSRNOG00000001030, Pcdh8, Dach1,
LOC120097309, Dzip1, Dock9, Tm9sf2, Rft1, U1, Tmem38a, Smim7, Med26, Mast3, Hapln4, ENSRNOG00000055634, LOC120097601, Psd3, Hmgb2, Spcs3, Aga, LOC120098446, Irf2, Acsl1, AABR07025896.1, Vps37a, Cnot7, Tacc1, ENSRNOG00000054572,
Mcph1, Cln8, ENSRNOG00000036404, Zfp367, Macroh2a1, Fgfr4, Tspan17, Sptlc1, ENSRNOG00000014130, Edn1, ENSRNOG00000056603, Psmg4, Slc17a2, Hist1h2af, ENSRNOG00000050478, ENSRNOG00000055946, ENSRNOG00000045646, ENSRNOG00000052593, ENSRNOG00000057799, ENSRNOG00000061185, ENSRNOG00000045644, ENSRNOG00000053408, Zscan12, Epdr1, Mrpl32,
Psma2, Cul2, Prkcq, Gpr158, Thoc1, Usp14, Rbbp8, Cabyr, Ss18, ENSRNOG00000059935, Srp19, Dnajc18, Pcdhb5, Dele1, Cep120, ENSRNOG00000060555, Slc12a2, Pcyox1l, ENSRNOG00000030321, ENSRNOG00000059960, Acaa2, Ptgr3, Timm21, Cx3cl1, Bbs2,
ENSRNOG00000059724, N4bp1, Zswim4, C19h19orf53, Yju2b, Gcdh, Rnaseh2a, Prdx2, Tnpo2, ENSRNOG00000055381, Arhgap10, Matcap1, ENSRNOG00000052379, Cdh3, ENSRNOG00000043145, Wwox, Cdh13, Slc7a5, Spg7, LOC120098676, ENSRNOG00000053560, Agt, ENSRNOG00000055152, Glrx, Arrdc3,
Wdr41, ENSRNOG00000057200, Bdp1, Smn1, Kgd4, Pik3r1, Cwc27, Ercc8, Ndufaf2, Pde4d, Mir449c, Gpx8, Ndufs4, Ccl28, Rimoc1, ENSRNOG00000058320, Agxt2, Mtmr12, Drosha, C2h5orf22, Ankrd33b, Cct5, Atpsckmt, Rbisl2, Lrrcc1,
Pmp2, Pex2, Ythdf3, ENSRNOG00000013269, Pld1, Phc3, Larp1bl, Dclk1, Wwtr1, Nmd3, Arfip1, Fhip1a, Prcc, Smg5, Efna1, ENSRNOG00000054024, Rps27, Npr1, S100a3, Tdrkh, Psmd4, Bola1, ENSRNOG00000051920, Rbm8a, Rnf115,
Polr3c, Wdr3, Gdap2, Nhlh2, Olfml3, LOC120101182, Lrif1, Rbm15, Strip1, Scarna2, Taf13, AABR07013165.1, Myoz2, ENSRNOG00000009835, Tifa, H2az1, Odf2l, Prkacb, Trim39, Abcf1, Flot1, Ddr1, Col11a2, Ddx39b, Kctd20,
Ppard, Snrpd3, Rab36, Lrrtm3, Dnajc12, Pbld1, Hnrnph3, Lims1, Vps26a, Srgn, Asf1a, Lama4, Fig4, Ak9, Foxo3, Ehmt1, Traf2, Sec16a, ENSRNOG00000054612, LOC134478804, Adamtsl2, Urm1, Zdhhc12, Ier5l, Aif1l,
Pomt1, Ptges2, Ralgps1, Psmd5, Rab14, Ttll11, ENSRNOG00000060472, Kif5c, ENSRNOG00000038980, Rnd3, ENSRNOG00000004673, Scn3a, Spc25, Sp5, Gpr155, Atf2, ENSRNOG00000054867, ENSRNOG00000053273, Selenoh, Fnbp4, Arhgap1, ENSRNOG00000043204, Cry2, Slc1a2, Cd44,
Qser1, ENSRNOG00000058999, Chp1, Exd1, Sord, Myef2, Dut, Shc4, Ap4e1, Snrnp200, Mrps26, Rassf2, Chgb, Crls1, Tmx4, Snx5, Mgme1, Rbck1, Id1, Pdrg1, Ahcy, Ergic3, Mroh8, Rpn2, Mafb,
ENSRNOG00000056015, ENSRNOG00000058835, Bcas1, Rtf2, Rbm38, Arfgap1, Prpf6, Rheb, Sema3c, Abcb1a, ENSRNOG00000008513, Cyp51, Vps50, Mdfic, ENSRNOG00000005698, Prrt4, Klhdc10, Bpgm, Cnot4, Tbxas1, Y_RNA, Spmip4, Mad2l1, Foxi3, Kdm3a,
Ptcd3, Polr1a, Sh2d6, ENSRNOG00000050159, Lrrtm1, Sema4f, Aup1, Htra2, Mob1a, ENSRNOG00000014092, Timcc, Gmcl1, Anxa4, Rab7a, Iqsec1, Mrps25, Rbsn, Frmd4b, Cntn6, Srgap3, Ogg1, Timp4, Mbd4, Ift122, Zfp422,
Usp5, Vamp1, Tspan11, Gabarapl1, Smim10l1, Lrp6, Gpr19, Gys2, Ergic2, Prex2, Cyp7a1, Chd7, Maged2, Pnisr, ENSRNOG00000006908, Smu1, ENSRNOG00000011990, Ubap1, Stoml2, Hint2, Rnf38, Trmo, Tbc1d2, Smc2, Abitram,
Elp1, ENSRNOG00000042840, Lurap1l, ENSRNOG00000061730, ENSRNOG00000006335, ENSRNOG00000051484, Ift74, ENSRNOG00000059390, ENSRNOG00000056055, Tmem59, Ift25, Yipf1, Ndc1, Osbpl9, Bend5, Pik3r3, Tmem69, Eif2b3, LOC120103378, Kdm4a, Ppih, Foxo6, Mycl, Ndufs5, ENSRNOG00000054370,
A3galt2, Khdrbs1, Sesn2, Nudc, Pdik1l, Clic4, ENSRNOG00000027976, Fuca1, Usp48, Pink1, ENSRNOG00000049609, Tas1r2, Fblim1, Tmem201, Tnfrsf9, Acot7, Nadk, Ccnl2, Dvl1, Strn, Cdc42ep3, Zfp36l2, Birc6, Spast, Gtf3c2,
ENSRNOG00000006326, Slc5a6, Cenpa, Cib4, Itsn2, ENSRNOG00000060065, ENSRNOG00000008551, Tmem18, Ccdc71l, ENSRNOG00000043366, Sypl1, Tspan13, Dnajb9, Akap6, Mia2, Fbxo33, Dorip1, ENSRNOG00000056704, Rps29, ENSRNOG00000050540, ENSRNOG00000050963, ENSRNOG00000061096, Klhdc1, Nemf, ENSRNOG00000046615,
ENSRNOG00000048912, ENSRNOG00000058083, ENSRNOG00000004791, ENSRNOG00000059712, Timm9, Kiaa0586, Jkamp, Dhrs7, Syne2, Hspa2, ENSRNOG00000007336, Gpx2, Pals1, Zfyve26, Mideas, Ptgr2, Npc2, Isca2, Gpatch2l, Angel1, Cipc, Sptlc2, Cep128, Nrde2, Cpsf2,
ENSRNOG00000051387, ENSRNOG00000052358, ENSRNOG00000055085, ENSRNOG00000060902, Ppp2r5c, Cdca4, Rapgef5, ENSRNOG00000055515, ENSRNOG00000058979, Spryd4, Cs, Bloc1s1, Dapk3, Oaz1, ENSRNOG00000019247, Sf3a2, Ndufs7, Cyp4f1, Zfp955a, Marchf2, Ckap4, Txnrd1, Igf1, Chpt1, ENSRNOG00000008289,
Vezt, Fgd6, Nr2c1, Acss3, ENSRNOG00000003993, Zfc3h1, ENSRNOG00000058185, Mars1, Gli1, Pop1, Rida, Rnf19a, ENSRNOG00000041708, Eny2, Nudcd1, ENSRNOG00000061127, Enpp2, AABR07057997.1, Tmem65, Gsdmd, Plec, Exosc4, Nol12, ENSRNOG00000013892, Sun2,
ENSRNOG00000061943, Xpnpep3, Aco2, Phf5a, Tcf20, Poldip3, Rnu12, Pnpla3, Abcd2, Ano6, ENSRNOG00000058206, Drc2, ENSRNOG00000060728, Bcdin3d, Prr13, Pcbp2, Mmp7, Mtmr2, Tbx20, Glb1l2, Thyn1, Acad8, Tmem218, Hepacam, ENSRNOG00000056347,
ENSRNOG00000058968, Ubash3b, Cbl, AC112557.1, ENSRNOG00000026753, Arhgap20, ENSRNOG00000047361, Poglut3, Npat, ENSRNOG00000058023, Anp32a, Smad6, Dpp8, Clpx, Oaz2, Snx1, Dapk2, Herc1, ENSRNOG00000055029, ENSRNOG00000059112, Sh3bgrl2, Xrn1, Mrps22, Wdr82, Rpl29,
Gpr62, Manf, Hyal2, Rbm6, Traip, Amt, LOC120094456, Clasp2, Ubp1, Stt3b, Oxsr1, ENSRNOG00000055201, Tcaim, Gpr108, Micos13, Safb2, Safb, Sh3gl1, Slc29a1, Hsp90ab1, Rcan2, Mcm3, Zfp451, Lman2l, Txndc9,
Chst10, Osgepl1, Tmeff2, Hspd1, Hspe1, Spats2l, Cflar, Kiaa2012, Nop58, Ndufs1, Eef1b2, Ccnyl1, ENSRNOG00000058926, Map2, Abca12, Tmbim1, Abcb6, Nucleolin, Nppc, ENSRNOG00000059110, Cops9, Dtymk, Shroom4, Vcf2, Ribc1,
Smc1a, Tspyl2, ENSRNOG00000059177, LOC120099521, Bclaf3, Sts, Ptges3l1, Prrg1, Eda2r, ENSRNOG00000050331, Ogt, Rtl8a, Nap1l2, Cox7b, ENSRNOG00000002280, Chm, Nkrf, Stag2, Rbmx, Ginm1, ENSRNOG00000055508, Sash1, Fbxo30, Epm2a, Utrn,
Sf3b5, ENSRNOG00000051831, Cited2, LOC120098792, ENSRNOG00000053331, Nhsl1, ENSRNOG00000012057, Pex7, Bclaf1, Themis, ENSRNOG00000011855, Tmem200a, ENSRNOG00000049569, Arg1, Med23, Enpp1, Rps12, Snord101, Slc2a12, Sgk1, Hey2, Ncoa7, Rspo3, ENSRNOG00000012775, Sdha,
ENSRNOG00000057357, LOC120100215, Mthfd1l, Esr1, ENSRNOG00000055166, ENSRNOG00000059866, Scaf8, Tfb1m, ENSRNOG00000054504, Arid1b, Synj2, Serac1, Gtf2h5, Rsph3, Sod2, Plg, Map3k4, Rps6ka2, ENSRNOG00000060438, ENSRNOG00000030145, Ermard, Dynlt2, Zfp677, Cnot3, Zfp329,
Zfp773-ps1, Zfp954, ENSRNOG00000042502, Tmem160, Arhgap35, Ppp5c, Dmwd, Vasp, Fosb, Ercc1, Trappc6a, Ppp1r37, Clptm1, Tomm40, Pvr, Zfp180, Plaur, Zfp428, ENSRNOG00000046500, Xrcc1, Zfp574, Zfp526, Gsk3a, Tmem145, Megf8,
Bckdha, Exosc5, ENSRNOG00000061318, Sptbn4, Pld3, ENSRNOG00000060634, Plekhg2, Fbxo27, Actn4, Sipa1l3, Eif3k, Map4k1, Psmd8, Lin37, Mir3569, Kmt2b, Tmem147, Ffar3, Mag, ENSRNOG00000021095, Uba2, Gpi, Etfb, ENSRNOG00000057303, Shank1,
Josd2, Vrk3, Ap2a1, Aldh16a1, Ftl1, ENSRNOG00000057558, Rasip1, Fut2, Sult2b1, Gtf2h1, Hps5, ENSRNOG00000050806, Tmem86a, Zdhhc13, ENSRNOG00000058637, ENSRNOG00000055821, Nipa1, ENSRNOG00000059608, ENSRNOG00000048836, ENSRNOG00000051750, ENSRNOG00000047301, ENSRNOG00000049002, Fan1, Tars3, ENSRNOG00000051226,
Det1, ENSRNOG00000054807, Rlbp1, Prc1, Unc45a, Blm, Iqgap1, Wdr73, Rps17, Sh3gl3, Saxo2, Efl1, Mex3b, Cyp2c6v1l1, Tmem135, Rab30, Prcp, LOC120100172, Ints4, Pak1, Rnf169, ENSRNOG00000025385, Stard10, Nup98, Pgap2,
Trim68, Trim34, Apbb1, Hpx, ENSRNOG00000052236, Eif3f, C1h11orf16, Swap70, Rras2, Sox6, Arl6ip1, Coq7, Gprc5b, Acsm1, Dcun1d3, Lyrm1, Crym, AC103221.1, Mettl9, Igsf6, Scnn1g, Gga2, Ubfd1, Ears2, Plk1,
LOC120100320, ENSRNOG00000061924, ENSRNOG00000060036, Kdm8, Eif3c, LOC120100182, Ppp4c, Taok2, Sez6l2, Asphd1, Kif22, Tbc1d10b, Ctf1, Setd1a, Zfp668, ENSRNOG00000019585, Armc5, Tial1, Inpp5f, Plekha1, Cuzd1, C1h10orf88, Chst15, Oat, Edrf1,
C1h10orf90, Mki67, Mapk1ip1, Ppp2r2d, LOC103691261, Rnh1, ENSRNOG00000055622, Nadsyn1, Chka, Gstp1, Coro1b, Lrfn4, Rbm4, Ctsf, Yif1a, Klc2, Mus81, Pcnx3, Map3k11, Fam89b, Frmd8, Tigd3, Sac3d1, Arl2, Ppp2r5b,
Ppp1r14b, Otub1, ENSRNOG00000021177, Rtn3, Slc22a30, ENSRNOG00000019804, Tut1, Fth1, Fads2, Fads1, Fen1, Saxo4, LOC120100437, Mrpl16, Osbp, Glyat, Tle4, Psat1, Rorb, C1h9orf40, Rfk, ENSRNOG00000052861, Cfap95, ENSRNOG00000053506, Plpp6,
Cdc37l1, Ak3, Ranbp6, Il33, Pten, Ch25h, Lipa, ENSRNOG00000053699, Rpp30, Hectd2, ENSRNOG00000061638, Kif11, Hhex, Fra10ac1, Pdlim1, Arhgap19, ENSRNOG00000055976, Frat2, Crtac1, Entpd7, Abcc2, Cpn1, Scd, Slf2, Lzts2,
Btrc, Nolc1, Cuedc2, Cyp17a1, Atp5mk, Pdcd11, Stn1, ENSRNOG00000053954, Dusp5, Nhlrc2, Dclre1a, Emx2, ENSRNOG00000061339, Nanos1, Eif3a, Grk5, Txndc11, ENSRNOG00000059398, Carhsp1, Alg1, Rogdi, Anks3, Dnaaf8, ENSRNOG00000050512, Mgrn1,
Coro7, Tfap4, Thoc6, Hcfc1r1, Kremen2, Flywch1, Amdhd2, Ccnf, ENSRNOG00000053437, Bricd5, Mlst8, Pkd1, Syngr3, Rps2, Snora78, LOC148002784, Nubp2, Mrps34, Uqcc4, Cacna1h, Sox8, Lmf1, Capn15, Mpg, Il9r,
ENSRNOG00000054610, Atp6v0e1, ENSRNOG00000003977, Npm1, Tlx3, Ranbp17, Spdl1, Pank3, Ebf1, Gabrg2, C1qtnf2, Pwwp2a, Ttc1, Adra1b, Lsm11, Thg1l, Mir7239, Sgcd, Rack1, LOC120095394, Zfp62, Rnf130, Mrnip, ENSRNOG00000059416, Zfp354a,
Col23a1, Xtbd1, ENSRNOG00000054779, Rad50, Lyrm7, Gemin5, Zfpl, Trim17, ENSRNOG00000031790, ENSRNOG00000053582, Guk1, Nlrp3, Flcn, Tom1l2, Drc3, Dhrs7b, LOC120095435, Slc47a1, Rnf112, Akap10, Pigl, Ncor1, ENSRNOG00000042271, Snord49b, Trim16,
Elac2, Adprm, Sco1, Ctc1, ENSRNOG00000055799, Cntrob, Trappc1, Naa38, ENSRNOG00000045742, Shbg, Sat2, Mpdu1, Polr2a, ENSRNOG00000061913, Eif5a, Acadvl, Pelp1, Arrb2, Spag7, Derl2, Wscd1, Med31, ENSRNOG00000014865, Mybbp1a, Zzef1,
Cyb5d2, Ncbp3, Emc6, Tax1bp3, Aspa, Or1d2, Cluh, Mettl16, Dph1, Prpf8, Inpp5k, ENSRNOG00000007771, Gemin4, ENSRNOG00000051188, Abr, Nufip2, ENSRNOG00000009673, ENSRNOG00000053982, Rpl23a, Snord42b, Rab34, Sdf2, Supt6h, Vtn, Sarm1,
Lyrm9, ENSRNOG00000053262, Omg, Utp6, ENSRNOG00000051364, Lig3, Heatr6, Dusp14, ENSRNOG00000035480, ENSRNOG00000055718, Rad51c, Tex14, ENSRNOG00000055105, ENSRNOG00000053959, ENSRNOG00000058438, LOC120095489, ENSRNOG00000057333, Nog, Pctp, Utp18, Spag9, Tob1, Lrrc59, Itga3, Kat7,
Fam117a, Phb1, Snx11, Nfe2l1, Cdk5rap3, Prr15l, Scrn2, ENSRNOG00000052602, ENSRNOG00000055533, Srcin1, Lasp1, Pgap3, Grb7, Ikzf3, ENSRNOG00000031298, Msl1, Casc3, Cdc6, Klhl10, Acly, Cnp, Nkiras2, Kat2a, Hspb9, Stat5b,
Atp6v0a1, Wnk4, ENSRNOG00000051171, Brca1, Nbr1, Rdm1, ENSRNOG00000056256, ENSRNOG00000059149, Gjc1, Dcakd, Plekhm1, Arf2, Taco1, Ftsj3, Psmc5, Cep112, Slc16a6, Wipi1, Abca8a, ENSRNOG00000004720, Sox9, Dnai2, Nup85, Caskin2, Tsen54,
Rnf157, Mfsd11, Sec14l1, ENSRNOG00000049894, Usp36, Cant1, Mafg, Tbcd, Cggbp1, Vgll3, Cadm2, Gbe1, ENSRNOG00000058475, ENSRNOG00000060259, Hemk2, Ltn1, ENSRNOG00000058541, Urb1, ENSRNOG00000059931, Paxbp1, Olig1, Son, Gart, LOC120095786, Rcan1,
Runx1, Morc3, Chaf1b, Ets2, Bace2, Mx2, Zbtb21, Filip1l, Cep97, Nxpe3, Nfkbiz, Cd47, Lsamp, Gcsam, Usf3, Atp6v1a, Naa50, Zbtb20, Igsf11, Adprh, Hgd, Golgb1, Slc15a2, Casr, Dtx3l,
Parp9, Muc20, ENSRNOG00000060433, Acap2, Lsg1, Cpn2, Tp63, ENSRNOG00000059468, Eif4a2, Fetub, Ehhadh, ENSRNOG00000001767, Eif4g1, Ufd1, Cldn5, Comt, Txnrd2, Slc25a1, Serpind1, Ydjc, Top3b, Mcm4, Prkdc, Clxn, Snai2,
ENSRNOG00000055204, ENSRNOG00000050259, ENSRNOG00000050589, ENSRNOG00000051402, ENSRNOG00000055570, Pex11g, Trappc5, Snapc2, Evi5l, Ubl3, Lnx2, Gtf3a, Rasl11a, Rnf6, ENSRNOG00000061975, Tecpr1, Eif2ak1, Cyth3, Fam220a, Fscn1, ENSRNOG00000054485, ENSRNOG00000001107, Card11, ENSRNOG00000057472, Uncx,
Zfand2a, Cyp2w1, Dnaaf5, Pdgfa, Zfp157, Il3ra, Lrch4, Actl6b, Gnb2, Plod3, Znhit1, Fis1, Cux1, ENSRNOG00000001426, Ywhag, Mdh2, Styxl1, Fzd9, Baz1b, Abhd11, Tmem270, Gtf2ird1, ENSRNOG00000034287, Tyw1, Gusb,
Nupr2, ENSRNOG00000053790, Mrps17, Septin14, ENSRNOG00000062191, ENSRNOG00000000979, ENSRNOG00000052704, Tmed2, ENSRNOG00000001062, Diablo, Mlxip, Orai1, ENSRNOG00000053665, Mapkapk5, Naa25, Tbx3, Wsb2, ENSRNOG00000051966, ENSRNOG00000052742, Srsf9, Dynll1, Rnf10, Ankrd13a, Mmab, Mvk,
Alkbh2, Svop, Coro1c, Iscu, Sart3, Sez6l, Asphd2, Tfip11, Pitpnb, Hscb, Chek2, Pus1, Snora49, Chfr, Cdh20, Serpinb8, Tsn, Gli2, R3hdm1, C4bpb, Pfkfb2, Nucks1, ENSRNOG00000062103, Tmcc2, Rbbp5,
Tmem81, Mdm4, Ppp1r15b, Zbed6, Etnk2, Tmem183a, Elf3, Ipo9, Mrpl42l1, Camsap2, Dennd1b, Cfhr4, Cdc73, LOC120096437, Rgl1, Glul, ENSRNOG00000054898, Sec16b, Cop1, Tnr, Cacybp, Rabgap1l, ENSRNOG00000051303, Suco, Fmo4

Transcription factor: Tcf7l2 (transcription factor 7 like 2)
